microRNA set: Eicosanoids
Species: Homo sapiens
Database: miEAA, miRPathDB Reactome mature

microRNAs (13):
hsa-miR-1270, hsa-miR-1293, hsa-miR-3127-5p, hsa-miR-363-5p, hsa-miR-4483, hsa-miR-4690-5p, hsa-miR-506-5p, hsa-miR-620, hsa-miR-6745, hsa-miR-6748-5p, hsa-miR-6756-5p, hsa-miR-6757-5p, hsa-miR-6766-5p
